Organism: Mus musculus
Source: DIANA-TarBase v9

Targets supported by HITS-CLIP (2):
- Irf2 (interferon regulatory factor 2)
- Slc25a4 (solute carrier family 25 (mitochondrial carrier, adenine nucleotide translocator), member 4)

microRNA: mmu-miR-463-3p
